# Regulating synaptic membrane exocytosis family (RIMS)

Organism: Homo sapiens
Source: HGNC gene groups

Members (4):
- RIMS3 (regulating synaptic membrane exocytosis 3)
- RIMS1 (regulating synaptic membrane exocytosis 1)
- RIMS4 (regulating synaptic membrane exocytosis 4)
- RIMS2 (regulating synaptic membrane exocytosis 2)

Identifier: HGNC group 833
Parent terms: subgroup of C2 domain containing
